OR14C36 (Homo sapiens): relations recorded in curated interaction databases

OR14C36 interacts with HSPD1 (IntAct/BioGRID) [PMID 30021884].